Organism: Saccharomyces cerevisiae S288C
Source: Saccharomyces Genome Database phenotype annotations

Genes whose perturbation gives this phenotype (24):
- CBF1 (Cbf1p): null, classical genetics PMID:2185892; null, classical genetics PMID:2188087
- CYS4 (cystathionine beta-synthase CYS4): overexpression, homozygous diploid, overexpression of full-length CYS4 inhibits growth in absence of methionine PMID:35743210; overexpression, homozygous diploid, growth is absent without methionine PMID:35743210
- DFR1 (dihydrofolate reductase): null, classical genetics PMID:1427091
- HOM6 (homoserine dehydrogenase): reduction of function, classical genetics PMID:29127264
- MES1 (methionine--tRNA ligase MES1): conditional, classical genetics, permissive temperature (23°C) PMID:5377463
- MET1 (uroporphyrinogen-III C-methyltransferase): null, classical genetics PMID:1101032
- MET10 (sulfite reductase subunit alpha): null, classical genetics PMID:1101032; reduction of function, classical genetics PMID:19236486
- MET13 (methylenetetrahydrofolate reductase (NAD(P)H) MET13): null, classical genetics PMID:1101032; null, classical genetics, grown on SD medium (growth restored when methionine added to PMID:10029993; null, classical genetics PMID:10600168
- MET14 (adenylyl-sulfate kinase): null, classical genetics PMID:1101032
- MET16 (phosphoadenylyl-sulfate reductase (thioredoxin)): unspecified, classical genetics PMID:1101032
- MET17 (bifunctional cysteine synthase/O-acetylhomoserine aminocarboxypropyltransferase MET17): null, classical genetics PMID:1101032; null, classical genetics, methionine auxutrophy is alleviated in the presence of mercury compounds PMID:4364332
- MET18 (Met18p): null, classical genetics PMID:1101032
- MET2 (homoserine O-acetyltransferase): null, classical genetics PMID:1101032; null, classical genetics, methionine auxutrophy is alleviated in the presence of mercury compounds PMID:4364332
- MET22 (3'(2'),5'-bisphosphate nucleotidase): null, classical genetics PMID:1101032
- MET28 (Met28p): null, classical genetics PMID:9055073
- MET3 (sulfate adenylyltransferase): null, classical genetics PMID:1101032
- MET4 (Met4p): null, classical genetics PMID:1101032
- MET5 (sulfite reductase (NADPH) subunit beta): null, classical genetics PMID:1101032; reduction of function, classical genetics PMID:19236486
- MET6 (5-methyltetrahydropteroyltriglutamate-homocysteine S-methyltransferase): null, classical genetics PMID:1101032
- MET7 (tetrahydrofolate synthase): null, classical genetics PMID:1101032; null, classical genetics PMID:11223131
- MET8 (bifunctional precorrin-2 dehydrogenase/sirohydrochlorin ferrochelatase MET8): null, classical genetics PMID:1101032
- SOD1 (superoxide dismutase SOD1): null, classical genetics, in aerobic conditions PMID:8910528; null, classical genetics PMID:1526970
- VPS33 (tethering complex ATP-binding subunit VPS33): null, classical genetics PMID:8078479
- ZWF1 (glucose-6-phosphate dehydrogenase): null, classical genetics PMID:1101032; null, classical genetics, in aerobic conditions PMID:8910528; null, classical genetics PMID:2001672

Phenotype: auxotrophy (methionine)
Parent terms: is a auxotrophy
